# paralytic poliomyelitis

Organism: Homo sapiens
Source: Harmonizome dataset DISEASES Text-mining Gene-Disease Association Evidence Scores
Set type: disease
Association: gene-disease associations from automated text-mining of biomedical literature
Measurement: association by text-mining

A poliomyelitis that results_in destruction located_in motor neurons of central nervous system, has_material_basis_in Human poliovirus 1, has_material_basis_in Human poliovirus 2, or has_material_basis_in Human poliovirus 3, which are transmitted_by ingestion of food or water contaminated with feces, or transmitted_by direct contact with the oral secretions. The infection has_symptom loss of reflexes, has_symptom muscle spasms, and has_symptom acute flaccid paralysis. (Human Disease Ontology, DOID_0050515)

Genes (19):
- PVR (PVR cell adhesion molecule)
- DPT (dermatopontin)
- ARHGEF1 (Rho guanine nucleotide exchange factor 1)
- KHSRP (KH-type splicing regulatory protein)
- SLC50A1 (solute carrier family 50 member 1)
- IFIH1 (interferon induced with helicase C domain 1)
- BTK (Bruton tyrosine kinase)
- NTSR1 (neurotensin receptor 1)
- CD79A (CD79a molecule)
- LIG3 (DNA ligase 3)
- MLN (motilin)
- HLA-A (major histocompatibility complex, class I, A)
- TLR7 (toll like receptor 7)
- APOLD1 (apolipoprotein L domain containing 1)
- ERVW-1 (endogenous retrovirus group W member 1, envelope)
- TLR3 (toll like receptor 3)
- CHAT (choline O-acetyltransferase)
- MRAP (melanocortin 2 receptor accessory protein)
- PTPN11 (protein tyrosine phosphatase non-receptor type 11)
